guanylyltransferase activity
Xenopus tropicalis, Gene Ontology annotations

Catalysis of the transfer of a guanylyl group to an acceptor.

Identifier: GO:0070568
Parent terms: is a nucleotidyltransferase activity
Child terms with annotated genes: mannose-1-phosphate guanylyltransferase (GTP) activity (1); RNA guanylyltransferase activity (2); fucose-1-phosphate guanylyltransferase activity (2); GDP-D-glucose phosphorylase activity (1)
Aspect: molecular function
Evidence codes: IEA electronic annotation

Genes annotated directly (1):
- tent4b (terminal nucleotidyltransferase 4B): enables, IEA

Further genes annotated to more specific terms (6):
- fpgtl (fucose-1-phosphate guanylyltransferase like)
- gdpgp1 (GDP-D-glucose phosphorylase 1)
- gmppb (GDP-mannose pyrophosphorylase B)
- LOC116410499
- rngtt (RNA guanylyltransferase and 5'-phosphatase)
- thg1l (tRNA-histidine guanylyltransferase 1-like)
